Organism: Homo sapiens
Source: Harmonizome dataset PFOCR Pathway Figure Associations 2024
Set type: pathway
Association: protein-pathway associations extracted from figures in published literature
Measurement: association by literature curation

Genes (33):
PGK1, FBP1, PROX1, NR1D1, GPT2, BRD4, EP300, ALDOA, RXRA, XBP1, LDHA, GCK, GPS2, PFKL, CREBBP, AGXT, TAF3, NELFA, PKM, PDHB, STAG2, AGXT2, ALDOC, TF, ALDOB,
TPI1, RORA, PKLR, FOXA1, GPT, TBP, PPARG, NCOR2

Gene set: PMC10960062__F6
Trans-omic analysis reveals opposite metabolic dysregulation between feeding and fasting in liver associated with obesity (Pathway Figure Optical Character Recognition, )
Study: PMC10960062
Link: https://pfocr.wikipathways.org/figures/PMC10960062__F6.html
